Organism: Homo sapiens
Source: DSigDB
Evidence: ChEMBL activity

Targets (3):
- FOLR2 (folate receptor beta)
- FOLR1 (folate receptor alpha)
- HSD17B10 (hydroxysteroid 17-beta dehydrogenase 10): Potency 12589.3 nM; Potency 25118.9 nM

Compound: folic acid
